Gene list: Laryngeal Dystonia
Species: Homo sapiens
Database: Enrichr library GeDiPNet 2023
Set type: genes associated with a disease
Resource: http://gedipnet.bicnirrh.res.in/

Genes (10):
- COL6A3 (collagen type VI alpha 3 chain)
- FTL (ferritin light chain)
- GNAL (G protein subunit alpha L)
- GNAS (GNAS complex locus)
- KCTD17 (potassium channel tetramerization domain containing 17)
- KMT2B (lysine methyltransferase 2B)
- PRKRA (protein activator of interferon induced protein kinase EIF2AK2)
- STX16 (syntaxin 16)
- THAP1 (THAP domain containing 1)
- TUBB4A (tubulin beta 4A class IVa)
